Organism: Rattus norvegicus
Source: Rat Genome Database disease ontology annotations
Evidence codes: ISO sequence orthology; ISS sequence or structural similarity

Genes annotated directly (2):
- Hepacam (hepatic and glial cell adhesion molecule): ISO from CTD; ISO from ClinVar PMID:25741868; ISS from MouseDO
- Mlc1 (modulator of VRAC current 1): ISO from CTD PMID:11254442; ISO from ClinVar PMID:11254442

Further genes annotated to more specific terms (2):
- Aqp4 (aquaporin 4)
- Gprc5b (G protein-coupled receptor, class C, group 5, member B)

Disease: megalencephalic leukoencephalopathy with subcortical cysts
A leukodystorphy characterized by infantile-onset macrocephaly, often with mild neurologic signs at presentation (such as mild motor delay), which worse with time, leading to poor ambulation, falls, ataxia, spasticity, increasing seizures and cognitive decline.
Identifier: DOID:0080315
Synonyms: infantile leukoencephalopathy and megalencephaly; leukoencephalopathy with swelling and a discrepantly mild course; leukoencephalopathy with swelling and cysts; LVM; megalencephalic leukodystrophy megalencephaly-cystic leukodystorphy syndrome; megalencephaly-cystic leukodystrophy
Parent terms: is a leukodystrophy; is a Cysts; is a Hereditary Central Nervous System Demyelinating Diseases
Child terms with annotated genes: megalencephalic leukoencephalopathy with subcortical cysts 1 (2); megalencephalic leukoencephalopathy with subcortical cysts 2B (1); megalencephalic leukoencephalopathy with subcortical cysts 2A (1); Megalencephalic Leukoencephalopathy with Subcortical Cysts 3 (1); Megalencephalic Leukoencephalopathy with Subcortical Cysts 4 (1)
